# GO0017022 myosin binding

Organism: Rattus norvegicus
Source: miEAA, miRWalk GO mature

microRNAs (10):
rno-miR-497-5p, rno-miR-29c-3p, rno-miR-128-3p, rno-miR-24-3p, rno-miR-30a-5p, rno-miR-298-5p, rno-miR-29a-3p, rno-miR-146a-5p, rno-miR-29b-3p, rno-miR-290
